GO term: spinal cord motor neuron differentiation
Species: Homo sapiens
Database: Gene Ontology annotations
Description: The process in which neuroepithelial cells in the ventral neural tube acquire specialized structural and/or functional features of motor neurons. Motor neurons innervate an effector (muscle or glandular) tissue and are responsible for transmission of motor impulses from the brain to the periphery. Differentiation includes the processes involved in commitment of a cell to a specific fate.
Identifier: GO:0021522
Parent terms: is a cell differentiation in spinal cord; is a central nervous system neuron differentiation; part of ventral spinal cord development
Child terms with annotated genes: spinal cord motor neuron cell fate specification (3); visceral motor neuron differentiation (1)
Aspect: biological process
Evidence codes: ISS sequence or structural similarity

Genes annotated directly (3):
- ISL1 (ISL LIM homeobox 1): involved in, ISS
- MDGA2 (MAM domain containing glycosylphosphatidylinositol anchor 2): involved in, ISS PMID:15019943
- ZC4H2 (zinc finger C4H2-type containing): involved in, ISS

Further genes annotated to more specific terms (4):
MNX1, LMO4, TBX20, SERTM2
